Disease: developmental and epileptic encephalopathy 31A
Species: Xenopus tropicalis
Database: Alliance of Genome Resources disease annotations
Description: A developmental and epileptic encephalopathy characterized by onset in the first months or years of life of refractory seizures and global developmental delay from early infancy that has material basis in heterozygous mutation in the DNM1 gene on chromosome 9q34.
Identifier: DOID:0080437
Synonyms: DEE31; DEE31A; developmental and epileptic encephalopathy 31; developmental and epileptic encephalopathy 31A, autosomal dominant; early infantile epileptic encephalopathy 31; EIEE31
Parent terms: is a early infantile epileptic encephalopathy; is a autosomal dominant disease; is a developmental and epileptic encephalopathy
Evidence codes: IEA electronic annotation

Associated genes (1):
- dnm1 (dynamin 1): implicated via orthology, IEA based on DNM1 (Hsa), Dnm1 (Mmu)
